# calcineurin-mediated signaling

Organism: Danio rerio
Source: Gene Ontology annotations
Aspect: biological process
Evidence codes: IBA biological aspect of ancestor; IEA electronic annotation

Any intracellular signal transduction in which the signal is passed on within the cell by activation of a transcription factor as a consequence of dephosphorylation by Ca(2+)-activated calcineurin. The process begins with calcium-dependent activation of the phosphatase calcineurin. Calcineurin is a calcium- and calmodulin-dependent serine/threonine protein phosphatase with a conserved function in eukaryotic species from yeast to humans. In yeast and fungi, calcineurin regulates stress signaling and cell cycle, and sporulation and virulence in pathogenic fungi. In metazoans, calcineurin is involved in cell commitment, organogenesis and organ development and immune function of T-lymphocytes. By a conserved mechanism, calcineurin phosphatase activates fungal Crz1 and mammalian NFATc by dephosphorylation and translocation of these transcription factors to the nucleus to regulate gene expression.

Genes annotated directly (5):
- ppp3ca (protein phosphatase 3, catalytic subunit, alpha isozyme): involved in, IEA
- ppp3cb (protein phosphatase 3, catalytic subunit, beta isozyme): involved in, IEA
- ppp3cca (protein phosphatase 3, catalytic subunit, gamma isozyme, a): involved in, IEA; IBA
- ppp3ccb (protein phosphatase 3, catalytic subunit, gamma isozyme, b): involved in, IEA; IBA
- ppp3r1a (protein phosphatase 3, regulatory subunit B, alpha a): involved in, IBA

Further genes annotated to more specific terms (3):
nfatc2a, nfam1, nfatc2b

Identifier: GO:0097720
Synonyms: calcineurin-mediated signalling
Parent terms: is a calcium-mediated signaling
Child terms with annotated genes: calcineurin-NFAT signaling cascade (5)
